# PMC7291606-Table 7.XLSX-Sheet1-Supplementary Table 7 Increased m5C Levels And Up-Regulated Expression In SLE CD4 T Cells Compared With Healthy Controls

Organism: Homo sapiens
Source: Enrichr library Rummagene signatures
Set type: gene sets mined from supplementary tables of open-access papers
Resource: https://rummagene.com/

Labelled up (31):
ADAR, AIF1, APOBR, CD74, CORO1A, CST3, CTSS, CTSZ, CYBA, FCGRT, FCN1, FCN2, HDLBP, IFITM2, IFITM3, ITGB2, KIAA0930, LGALS9, LGALS9B, LGALS9C, MARCKS, OAS2, PLXNC1, RAC2, S100A6,
SERPINA1, SPN, TYMP, TYROBP, VASP, ZFAND5

Study: PMC7291606
